abnormal secondary palate development
Mus musculus (genes given as human orthologs), Harmonizome dataset MPO Gene-Phenotype Associations

any anomaly in the formation of the part of the palate that is formed during embryonic development when palatal projections from the inner part of the maxillary processes emerge, extend and elevate into a horizontal position above the tongue (Mammalian Phenotype Ontology, MP_0009655)

Link: http://www.informatics.jax.org/searches/Phat.cgi?id=MP:0009655
Set type: phenotype
Association: gene-phenotype associations from phenotyping studies of knockout mice
Measurement: association by various assays depending on phenotype

Genes (87):
AP2B1, APAF1, BMP7, BNC2, CASK, CCN2, CDKN1C, CHD7, CHRD, CHUK, COL2A1, CRK, DHCR7, DHRS3, DLG1, DLX2, EDNRB, EFNB1, FGF10, FGF18, FGFR1, FGFR2, FLNA, FOXE1, FOXF2,
FRAS1, FUZ, GAB1, GAD1, GLI2, GRB2, GSK3B, HAND2, HHAT, INPP5E, IRF6, ITGAV, ITGB8, JAG2, KCNJ2, KDF1, LHX8, LUZP1, MN1, MNT, MSX1, NCOA6, OSR2, PAK1IP1, PAX9,
PBX1, PDGFC, PDGFRA, PDS5A, PDS5B, PHC1, PITX1, PKDCC, PRDM16, PRRX1, PTCH1, RFNG, ROR2, RSPO2, RUNX2, SATB2, SCHIP1, SFN, SGPL1, SHOX2, SIM2, SLC32A1, SNAI2, SOX11, SOX5,
TBX1, TBX10, TBX2, TBX3, TCOF1, TGFB2, TGFB3, TMEM107, TP63, TSHZ1, WDR19, ZEB1
